# cytoplasmic cyclin-dependent protein kinase holoenzyme complex

Organism: Macaca mulatta
Source: Gene Ontology annotations
Aspect: cellular component
Evidence codes: IEA electronic annotation

Cyclin-dependent protein kinase (CDK) complex found in the cytoplasm.

Genes annotated directly (2):
- CCNY (cyclin Y): part of, IEA
- CDK14 (cyclin dependent kinase 14): part of, IEA

Identifier: GO:0000308
Parent terms: is a cyclin-dependent protein kinase holoenzyme complex; part of cytoplasm
